Factor: INTS3 (integrator complex subunit 3) (part 3 of 3)
Species: Homo sapiens
Database: GTRD 20.06
Method: at least one ChIP-seq meta-cluster of the factor in the promoter, -1000 to +100 bp from the transcription start site

Bound genes, continued:
PGPEP1, PGRMC2, PHACTR4, PHB2, PHC1, PHF1, PHF13, PHF14, PHF19, PHF21A, PHF23, PHF5A, PHF8, PHIP, PHKG2, PHLDA2, PHLDB2, PHPT1, PHRF1, PHTF2, PI4KA, PIAS1, PICALM, PICK1, PIEZO2,
PIF1, PIGB, PIGBOS1, PIGF, PIGG, PIGK, PIGL, PIGM, PIGN, PIGP, PIGQ, PIGS, PIGV, PIGX, PIH1D1, PIK3C2A, PIK3C2B, PIK3IP1, PIK3R1, PIK3R2, PIK3R4, PIKFYVE, PIMREG, PIP4K2A, PIP4P1,
PIP5K1A, PIP5K1B, PIP5KL1, PIR, PISD, PITPNA-AS1, PITPNB, PITPNC1, PITRM1, PITX1, PITX1-AS1, PJA2, PJVK, PKD1L2, PKD2L2, PKM, PKMYT1, PKN3, PKP2, PKP3, PKP4, PLA2G4C, PLA2G4E-AS1, PLA2G6, PLAC8,
PLAG1, PLAUR, PLCD1, PLCG1, PLCL2, PLCXD1, PLCXD2, PLEC, PLEKHA8, PLEKHA8P1, PLEKHB2, PLEKHF2, PLEKHG3, PLEKHG4, PLEKHG5, PLEKHM2, PLEKHM3, PLGRKT, PLK2, PLK4, PLOD1, PLP2, PLPBP, PLPP1, PLPP2,
PLPP3, PLPP5, PLRG1, PLS1, PLSCR3, PLTP, PLXNA2, PLXND1, PMAIP1, PMEL, PMF1, PMF1-BGLAP, PMM1, PMP22, PMPCA, PMPCB, PMS1, PMS2, PMS2P4, PNKP, PNN, PNO1, PNP, PNPLA8, PNPO,
PNRC1, PNRC2, POC5, PODXL, POFUT2, POFUT3, POFUT4, POGK, POGLUT1, POGZ, POLA2, POLB, POLD1, POLD3, POLE3, POLE4, POLG, POLG-DT, POLH, POLI, POLK, POLM, POLR1A, POLR1C, POLR1E,
POLR1G, POLR2B, POLR2C, POLR2G, POLR2H, POLR2I, POLR2M, POLR3C, POLR3D, POLR3G, POLR3GL, POLR3K, POM121, POMGNT1, PON1, POP1, POU2F1, POU6F1, PPA1, PPA2, PPARA, PPCDC, PPCS, PPEF1, PPFIA3,
PPFIBP1, PPFIBP2, PPHLN1, PPIA, PPIC, PPIE, PPIEL, PPIH, PPIL2, PPIL6, PPIP5K2, PPM1B, PPM1F, PPM1G, PPM1J, PPM1K, PPM1K-DT, PPM1N, PPME1, PPOX, PPP1CB, PPP1CC, PPP1R10, PPP1R12A, PPP1R12A-AS1,
PPP1R12B, PPP1R13L, PPP1R15A, PPP1R15B, PPP1R2, PPP1R21, PPP1R35, PPP1R3C, PPP1R3D, PPP1R3E, PPP1R3F, PPP1R7, PPP2CA, PPP2R1A, PPP2R1B, PPP2R2A, PPP2R5A, PPP2R5C, PPP2R5D, PPP2R5E, PPP3CA, PPP3R1, PPP4C, PPP4R3A, PPP4R3B,
PPP4R3B-DT, PPP5C, PPP6C, PPP6R1, PPP6R2, PPT1, PPWD1, PQBP1, PRANCR, PRC1, PRCC, PRCP, PRDM10-DT, PRDM15, PRDX2, PRDX4, PRDX6, PRECSIT, PREPL, PRIM1, PRIM2, PRKAA1, PRKAA2, PRKACB, PRKAG1,
PRKAG2, PRKAR2A, PRKAR2A-AS1, PRKCI, PRKD2, PRKD3, PRKD3-DT, PRKDC, PRKRA, PRMT1, PRMT5, PRMT5-DT, PRMT6, PRMT7, PRMT9, PRNP, PRORP, PRP4K, PRPF18, PRPF31, PRPF38B, PRPF39, PRPF39-DT, PRPF4, PRPF40A,
PRPF40B, PRPS1, PRPSAP1, PRR13, PRR19, PRR3, PRR5L, PRR7, PRRC1, PRRC2C, PRRG1, PRRG2, PRRT3-AS1, PRSS56, PRXL2C, PSD2, PSIP1, PSMA1, PSMA2, PSMA3-AS1, PSMB3, PSMB4, PSMB5, PSMB6, PSMB7,
PSMB9, PSMC2, PSMC3IP, PSMC5, PSMC6, PSMD12, PSMD13, PSMD14, PSMD14-DT, PSMD2, PSMD5, PSMD7, PSMD8, PSME2, PSME3, PSMF1, PSMG1, PSPC1, PSPH, PSRC1, PTAR1, PTBP1, PTBP3, PTCD1, PTCD3,
PTCH1, PTDSS1, PTDSS2, PTEN, PTGER4, PTGES3, PTGES3L, PTGES3L-AARSD1, PTGR1, PTGR2, PTK2B, PTK6, PTMA, PTOV1, PTP4A1, PTP4A2, PTPA, PTPDC1, PTPMT1, PTPN1, PTPN12, PTPN2, PTPN21, PTPN23, PTPN4,
PTPN9, PTRH2, PTRHD1, PUM1, PUM2, PURA, PUS10, PUS7L, PVR, PVT1, PWP1, PWWP2A, PXDC1, PXT1, PYCR1, PYCR2, PYGB, PYGL, PYM1, PYROXD1, QARS1, QKI, QNG1, QPCTL, QRICH1,
QSER1, QSOX2, QTMAN, RAB10, RAB11A, RAB1A, RAB20, RAB21, RAB23, RAB26, RAB27A, RAB28, RAB2B, RAB31, RAB33B-AS1, RAB34, RAB35, RAB3D, RAB3GAP2, RAB3IL1, RAB40B, RAB40C, RAB42, RAB4A, RAB4A-AS1,
RAB4B, RAB5B, RAB5C, RAB5IF, RAB6A, RAB8A, RAB8B, RABAC1, RABEP1, RABEPK, RABGAP1, RABGAP1L-DT, RABGEF1, RABGGTB, RABIF, RABL6, RAC1, RACK1, RAD1, RAD17, RAD18, RAD21, RAD21-AS1, RAD51AP1, RAD51C,
RAD51D, RAD52, RAD54B, RAD54L, RAET1K, RAF1, RAG1, RALBP1, RALGAPB, RALGDS, RALY, RANBP17, RANBP6, RANGRF, RAP1B, RAP1GDS1, RAP2B, RAPGEF2, RAPGEF3, RAPGEF6, RARG, RARS2, RASA1, RASA2, RASA3,
RASAL2-AS1, RASD1, RASD2, RASIP1, RASL11A, RAVER1, RB1CC1, RBBP4, RBBP5, RBBP6, RBBP7, RBBP8, RBCK1, RBFOX2, RBKS, RBM10, RBM12B, RBM12B-DT, RBM14, RBM14-RBM4, RBM15, RBM22, RBM23, RBM26, RBM26-AS1,
RBM27, RBM27-POU4F3, RBM33, RBM33-DT, RBM34, RBM39, RBM4, RBM48, RBM4B, RBM7, RBM8A, RBMS1, RBMX, RBMX2, RBMXL1, RBPJ, RBX1, RC3H1, RC3H1-DT, RCAN1, RCC1, RCCD1, RCE1, RCHY1, RCL1,
RCN3, RCOR3, RDH10-AS1, RDH11, RDH13, RDH14, RDM1P5, RECK, RECQL, REEP5, REL, RELB, RELCH, RELL2, REPIN1, RESF1, RETREG3, REV1, REV3L, REX1BD, REXO2, REXO4, REXO5, RFC3, RFK,
RFT1, RFWD3, RFX1, RFX2, RFX5, RFX7, RFXANK, RGL1, RGL2, RGMB, RGMB-AS1, RGS10, RGS16, RGS2, RGS5, RHBDD3, RHBDL2, RHEB, RHNO1, RHOB, RHOBTB1, RHOBTB2, RHOBTB3, RHOC, RHOF,
RHOG, RHOT2, RHPN1, RHPN1-AS1, RIC1, RIC8A, RIC8B, RICTOR, RIDA, RIF1, RIMKLB, RING1, RINT1, RIOK2, RIPK2, RLF, RLIM, RMC1, RMDN1, RMDN2, RMI1, RMP24, RMP64, RMRP, RN7SKP175,
RN7SL2, RN7SL308P, RN7SL346P, RN7SL521P, RN7SL525P, RN7SL774P, RNA5SP146, RNA5SP179, RNA5SP55, RNA5SP71, RNA5SP89, RNASEK, RNASEK-C17orf49, RND1, RND3, RNF10, RNF103, RNF103-CHMP3, RNF115, RNF121, RNF122, RNF13, RNF139, RNF139-DT, RNF14,
RNF141, RNF144B, RNF146, RNF167, RNF181, RNF185, RNF187, RNF2, RNF20, RNF207, RNF213-AS1, RNF214, RNF217, RNF220, RNF25, RNF31, RNF34, RNF38, RNF43, RNF6, RNF7, RNFT1, RNFT1-DT, RNH1, RNPEP,
RNPS1, RNU1-108P, RNU1-67P, RNU11, RNU2-63P, RNU4ATAC12P, RNU4ATAC2P, RNU5B-1, RNU6-1, RNU6-925P, RNU7-1, RNVU1-18, RNVU1-24, RNVU1-2A, RNVU1-34, RNVU1-4, RO60, ROBO1, ROCK1, ROGDI, ROPN1L, ROR1, RP9P, RPA1, RPA3,
RPAIN, RPAP1, RPF1, RPF2, RPL10, RPL10A, RPL13P5, RPL14, RPL15, RPL21, RPL22L1, RPL23, RPL23A, RPL24, RPL26, RPL26L1, RPL27, RPL28, RPL30, RPL31, RPL34, RPL34-DT, RPL35, RPL35A, RPL36A,
RPL36A-HNRNPH2, RPL36AL, RPL37A, RPL39L, RPL4, RPL41, RPL5, RPL7, RPL7A, RPL7AP26, RPL7AP47, RPL7L1, RPL8, RPLP1, RPLP2, RPN1, RPP40, RPRD2, RPS12, RPS13, RPS14, RPS24, RPS26, RPS27, RPS28,
RPS3, RPS3A, RPS4X, RPS4XP11, RPS5, RPS6, RPS6KA3, RPS6KA4, RPS6KB1, RPS6KB2, RPS6KC1, RPS8, RPS9, RPSAP31, RPUSD2, RPUSD3, RPUSD4, RRAS, RREB1, RRM2, RRM2B, RRN3, RRP1, RRP15, RRP36,
RRP8, RRS1, RRS1-DT, RSAD1, RSBN1, RSBN1L, RSF1, RSL1D1, RSPH3, RSRC2, RSRP1, RSU1, RTCA, RTEL1-TNFRSF6B, RTF1, RTL6, RTL8A, RTL8B, RTL8C, RTN2, RTN3, RTN4, RTTN, RUBCN, RUFY3,
RUMY1, RUNDC1, RUNDC3A, RUSC1, RUSC1-AS1, RUSC2, RUVBL1, RUVBL2, RWDD1, RWDD2B, RWDD3, RWDD3-DT, RXRA, RXRB, RXYLT1, RYK, S100A16, S100A4, S1PR5, SAAL1, SAC3D1, SACK1G, SAE1, SAMD11, SAMD4B,
SAMD8, SAMM50, SAP18, SAP30, SAP30-DT, SAP30L, SAP30L-AS1, SAR1A, SAR1B, SARAF, SARS2, SART3, SASH1, SAT1, SAT1-DT, SAT2, SAXO5, SAXO6, SAYSD1, SBF2, SBK1, SBNO1, SBNO1-AS1, SBSPON, SC5D,
SCAF1, SCAF4, SCAMP1, SCAMP1-AS1, SCAMP2, SCAMP3, SCAND1, SCAND3-AS1, SCAPER, SCARNA17, SCD, SCFD1, SCFD2, SCIRT, SCLT1, SCNN1A, SCO1, SCO2, SCP2, SCPEP1, SCYL2, SCYL3, SDC1, SDC2, SDC4,
SDCBP, SDCBP2-AS1, SDE2, SDF2, SDF2L1, SDHA, SDHAF1, SDHAF3, SDHAP1, SDHC, SDHD, SDR39U1, SEC11A, SEC14L1, SEC14L4, SEC16A, SEC22A, SEC23A, SEC23B, SEC23IP, SEC24A, SEC24D, SEC31A, SEC61B, SEC61G,
SEC63, SEH1L, SELENOH, SELENOI, SELENOK, SELENOOLP, SELENOS, SELENOW, SEMA3C, SEMA4B, SEMA4C, SEMA4F, SENP3, SENP6, SEPHS2, SEPTIN10, SEPTIN2, SEPTIN9, SERAC1, SERBP1, SERF2, SERP1, SERP2, SERPINB1, SERPINB5,
SERPINI1, SERTAD1, SERTAD2, SERTAD3, SERTAD4, SESN1, SET, SETD3, SETD4, SETD5, SETD9, SETMAR, SF3A1, SF3B1, SF3B2, SF3B3, SF3B4, SF3B5, SF3B6, SFMBT1, SFN, SFPQ, SFSWAP, SFT2D1, SFT2D3,
SFXN2, SFXN3, SGF29, SGK1, SGK3, SGO1, SGO2, SGSM2, SGTA, SGTB, SH2D2A, SH2D3A, SH2D4A, SH3BGR, SH3BP5, SH3BP5L, SH3GLB1, SH3KBP1, SH3TC2, SH3TC2-DT, SH3YL1, SHARPIN, SHB, SHBG, SHC1,
SHC4, SHKBP1, SHMT1, SHOC2, SHPK, SHPRH, SHROOM3, SIK3, SIL1, SIM2, SIN3A, SINHCAF, SIPA1, SIPA1L3, SIRAL1, SIRAL2, SIRT1, SIRT3, SIRT4, SIRT5, SIX1, SIX4, SIX5, SKA1, SKI,
SKP1, SKP2, SLBP, SLC10A3, SLC10A7, SLC12A2, SLC12A2-DT, SLC15A4, SLC16A1, SLC16A13, SLC16A3, SLC16A5, SLC16A6, SLC17A7, SLC18B1, SLC19A2, SLC1A3, SLC1A5, SLC20A1, SLC20A2, SLC22A15, SLC22A4, SLC22A5, SLC24A1, SLC25A1,
SLC25A11, SLC25A13, SLC25A14, SLC25A16, SLC25A17, SLC25A23, SLC25A24, SLC25A25, SLC25A27, SLC25A33, SLC25A35, SLC25A36, SLC25A37, SLC25A39, SLC25A4, SLC25A40, SLC25A42, SLC25A43, SLC25A44, SLC25A45, SLC26A11, SLC26A2, SLC26A6, SLC27A1, SLC27A4,
SLC27A5, SLC28A2-AS1, SLC29A2, SLC2A1, SLC2A1-DT, SLC2A11, SLC2A3, SLC2A4RG, SLC30A1, SLC30A4, SLC30A6, SLC30A6-DT, SLC30A7, SLC31A1, SLC31A2, SLC33A1, SLC33A2, SLC35A1, SLC35A2, SLC35A3, SLC35A4, SLC35A5, SLC35B3, SLC35C1, SLC35D1,
SLC35D2, SLC35D4, SLC35E1, SLC35E4, SLC35F2, SLC35F5, SLC35F6, SLC35G1, SLC36A4, SLC37A1, SLC37A4, SLC38A1, SLC38A10, SLC38A2, SLC38A2-AS1, SLC38A6, SLC38A7, SLC38A9, SLC39A1, SLC39A13, SLC39A13-AS1, SLC39A14, SLC39A3, SLC39A6, SLC39A7,
SLC39A9, SLC3A2, SLC44A2, SLC47A1, SLC48A1, SLC49A4, SLC4A7, SLC50A1, SLC5A6, SLC61A1, SLC66A3, SLC67A1, SLC6A13, SLC6A6, SLC6A9, SLC71A1, SLC7A11, SLC7A6, SLC7A6OS, SLC7A7, SLC8B1, SLC9A3-OT1, SLC9A7, SLC9B2, SLF1,
SLF2, SLMAP, SLPI, SLTM, SLX9, SMAD6, SMAGP, SMARCA2, SMARCA4, SMARCC1, SMARCC2, SMARCD2, SMARCE1, SMC2, SMC3, SMC4, SMC6, SMCHD1, SMCO4, SMCR8, SMG1, SMG1P1, SMG1P3, SMG6, SMG8,
SMG9, SMIM11P2, SMIM13, SMIM14, SMIM14-DT, SMIM15, SMIM19, SMIM20, SMIM26, SMIM29, SMIM7, SMNDC1, SMPD2, SMPD4, SMS, SMTN, SMU1, SMUG1, SMURF1, SMURF2, SMYD2, SMYD3, SMYD4, SNAI1, SNAI2,
SNAI3, SNAI3-AS1, SNAP23, SNAP29, SNAP47, SNAPC2, SNAPC3, SNAPC5, SNAPIN, SND1, SNF8, SNHG1, SNHG12, SNHG15, SNHG16, SNHG17, SNHG21, SNHG25, SNHG28, SNHG29, SNHG31, SNHG32, SNHG33, SNHG4, SNHG5,
SNHG8, SNORA16A, SNORA21, SNORA24, SNORA26, SNORA48, SNORA50C, SNORA57, SNORA72, SNORA84, SNORD101, SNORD104, SNORD15A, SNORD1C, SNORD25, SNORD26, SNORD27, SNORD35B, SNORD42B, SNORD45C, SNORD46, SNORD48, SNORD50B, SNORD55, SNORD95,
SNRK, SNRNP25, SNRNP40, SNRNP48, SNRPA, SNRPD1, SNRPD2, SNRPF, SNRPF-DT, SNRPG, SNTA1, SNTB2, SNU13, SNX1, SNX11, SNX13, SNX14, SNX16, SNX17, SNX19, SNX2, SNX24, SNX29, SNX3, SNX30,
SNX30-DT, SNX5, SNX6, SOCS2, SOCS2-AS1, SOCS3-DT, SOCS4, SOCS7, SOD1, SOD2, SON, SORD, SOS2, SOWAHC, SOX12, SOX13, SOX18, SP1, SP2, SP4, SPAG5, SPAG9, SPATA13, SPATA17, SPATA20,
SPATA24, SPATA2L, SPATS2L, SPCS2, SPCS3, SPECC1L, SPECC1L-ADORA2A, SPEG, SPG21, SPHK1, SPICE1, SPIN1, SPIN2B, SPIN4, SPINDOC, SPOP, SPOPL, SPPL2A, SPPL3, SPR, SPRED2, SPRED3, SPRTN, SPRY4, SPRYD4,
SPTAN1, SPTBN1, SPTBN4, SQLE, SQLE-DT, SQOR, SQSTM1, SRA1, SRCAP, SRCAP-AS1, SRCIN1, SRD5A3, SREK1, SREK1IP1, SRF, SRGAP2, SRGAP3, SRI, SRM, SRP14, SRP14-DT, SRP19, SRP68, SRP72, SRP9,
SRPK1, SRR, SRRM1, SRRM5, SRSF1, SRSF11, SRSF2, SRSF3, SRSF5, SRSF6, SRSF8, SRXN1, SS18, SS18L2, SSB, SSBP2, SSBP3, SSNA1, SSR1, SSR2, SSR3, SSR4, SSR4P1, SSX2IP, ST20,
ST20-MTHFS, ST3GAL2, ST6GALNAC2, ST6GALNAC6, ST7-AS1, ST7-OT4, ST7L, STAG1, STAG3L3, STAG3L4, STAG3L5P, STAMBPL1, STARD10, STARD4, STARD4-AS1, STARD5, STARD6, STARD9, STAT1, STAT2, STAT3, STAT5B, STAU2, STC2, STEAP3,
STIL, STIM1, STIM1-AS1, STIM2, STIM2-AS1, STK10, STK17B, STK26, STK32C, STK35, STK36, STK4, STK4-DT, STK40, STOM, STOML1, STOML2, STON2, STRA6, STRADB, STRAP, STRBP, STRN3, STT3B, STUB1,
STUB1-DT, STX10, STX12, STX16, STX16-NPEPL1, STX18, STX18-AS1, STX1B, STX2, STX5, STX5-DT, STX8, STXBP4, STYX, STYXL1, SUCLA2, SUCLA2-AS1, SUCLG2, SUCLG2-DT, SUCO, SUGT1, SUGT1-DT, SUGT1P1, SUGT1P4-STRA6LP, SUGT1P4-STRA6LP-CCDC180,
SUMF2, SUMO1, SUMO2, SUMO2P14, SUOX, SUPT20H, SUPT3H, SUPT4H1, SUPT5H, SUPT6H, SUSD6, SUZ12, SVBP, SVEP1, SVIL, SVIL-AS1, SWI5, SWSAP1, SWT1, SYAP1, SYBU, SYDE1, SYDE2, SYF2, SYMPK,
SYNCRIP, SYNGAP1, SYNJ1, SYNRG, SYP, SYPL2, SYS1, SYS1-DBNDD2, SYT17, SYVN1, SZRD1, SZT2, TAB1, TACC3, TACO1, TACR1, TADA1, TADA2A, TADA3, TAF1, TAF10, TAF11, TAF13, TAF15, TAF1D,
TAF2, TAF4, TAF4B, TAF5, TAF8, TAF9, TAF9B, TAF9BP2, TAFA2, TAFAZZIN, TAGLN2, TANK, TAOK1, TAOK2, TAP1, TARBP2, TARDBP, TARS1, TARS2, TASOR, TASOR2, TATDN1, TATDN2, TAX1BP3, TBC1D12,
TBC1D15, TBC1D16, TBC1D17, TBC1D2, TBC1D23, TBC1D24, TBC1D4, TBC1D5, TBC1D9B, TBCA, TBCB, TBCC, TBCCD1, TBL1X, TBL1XR1, TBL3, TBX3, TBXA2R, TCAF1, TCAIM, TCAP, TCEA2, TCEAL4, TCEAL9, TCERG1,
TCF19, TCF25, TCF3, TCFL5, TCHP, TCP1, TCP11L1, TCP11L2, TCTN1, TDP1, TDP2, TDRD3, TDRD9, TEAD1, TEAD2, TEAD4, TEC, TECR, TEDC2, TENT2, TENT4A, TENT5C, TERF1, TES, TET2,
TEX10, TEX14, TEX2, TEX261, TEX264, TEX30, TFAP4, TFB1M, TFB2M, TFCP2, TFDP1, TFE3, TFEB, TFIP11, TFIP11-DT, TFPT, TFRC, TGDS, TGFB2, TGFBR2, TGOLN2, TGS1, THADA, THAP1, THAP10,
THAP12, THAP2, THAP4, THAP7, THAP7-AS1, THAP8, THAP9, THAP9-AS1, THBS3, THBS4, THOC1, THOC5, THRA, THRAP3, THRB, THTPA, THUMPD3, THUMPD3-AS1, THYN1, TIAL1, TICAM1, TICRR, TIGAR, TIGD1, TIMCC,
TIMM10, TIMM10B, TIMM17A, TIMM17B, TIMM23, TIMM23B, TIMM29, TIMM44, TIMM8A, TIMM8B, TIMMDC1, TINCR, TINF2, TIPARP, TIPIN, TIPRL, TJAP1, TJP2, TJP3, TK1, TK2, TKFC, TKT, TLCD3B, TLCD4,
TLCD4-RWDD3, TLE2, TLE3, TLE4, TLN1, TLN2, TLNRD1, TM2D3, TM4SF1, TM4SF1-AS1, TM4SF19, TM4SF19-AS1, TM7SF3, TM9SF2, TM9SF4, TMA16, TMA7, TMBIM6, TMCC1, TMCC1-DT, TMCC2, TMCO1, TMED10, TMED2, TMED4,
TMED7, TMED7-TICAM2, TMEM101, TMEM106C, TMEM116, TMEM123, TMEM123-DT, TMEM129, TMEM131, TMEM134, TMEM135, TMEM138, TMEM14A, TMEM14C, TMEM161A, TMEM161B, TMEM161B-DT, TMEM164, TMEM167A, TMEM167B, TMEM169, TMEM175, TMEM18, TMEM18-DT, TMEM184A,
TMEM184C, TMEM185B, TMEM186, TMEM187, TMEM191A, TMEM192, TMEM198B, TMEM205, TMEM216, TMEM220-AS1, TMEM222, TMEM223, TMEM229B, TMEM230, TMEM231, TMEM232, TMEM234, TMEM237, TMEM242, TMEM248, TMEM250, TMEM253, TMEM254, TMEM256, TMEM258,
TMEM263, TMEM268, TMEM30A-DT, TMEM33, TMEM35B, TMEM37, TMEM38A, TMEM38B, TMEM39A, TMEM41B, TMEM43, TMEM50B, TMEM51, TMEM51-AS1, TMEM59L, TMEM63A, TMEM63B, TMEM65, TMEM69, TMEM70, TMEM8B, TMEM9, TMEM91, TMEM92, TMEM94,
TMEM97, TMEM9B, TMLHE, TMPO, TMPO-AS1, TMPOP2, TMPPE, TMSB10, TMSB4X, TMSB4XP4, TMT1A, TMTC3, TMTC4, TMUB1, TMX1, TMX2, TMX2-CTNND1, TNFAIP8, TNFRSF10A, TNFRSF10A-DT, TNFRSF10B, TNFRSF10D, TNFRSF19, TNFSF9, TNIP1,
TNK2, TNKS2, TNKS2-DT, TNPO2, TNPO3, TNRC18, TNRC6A, TNRC6B, TNS2-AS1, TOB1, TOLLIP, TOMM20, TOMM22, TOMM40L, TOMM5, TOMM6, TOP1, TOP1MT, TOP2B, TOP3A, TOR1A, TOR3A, TOR4A, TOX2, TOX4,
TP53, TP53BP2, TP53I13, TP53I3, TP53RK, TP53TG5, TPD52, TPGS1, TPI1, TPI1P2, TPK1, TPM2, TPM3, TPM3P9, TPM4, TPP1, TPP2, TPR, TPRKB, TPST2, TPT1, TPX2, TRA2A, TRA2B, TRAF2,
TRAF3IP2-AS1, TRAF5, TRAF6, TRAFD1, TRAIP, TRAK2, TRAPPC1, TRAPPC12, TRAPPC14, TRAPPC2, TRAPPC2B, TRAPPC8, TRAPPC9, TRERF1, TREX1, TRIB1, TRIM11, TRIM2, TRIM25, TRIM27, TRIM28, TRIM29, TRIM3, TRIM32, TRIM33,
TRIM34, TRIM35, TRIM36, TRIM37, TRIM38, TRIM39, TRIM41, TRIM52, TRIM6, TRIM6-TRIM34, TRIM65, TRIM68, TRIP11, TRIP4, TRIT1, TRMO, TRMT10A, TRMT11, TRMT112, TRMT13, TRMT1L, TRMT5, TRMT61B, TRNAU1AP, TRNT1,
TROAP, TRPM2, TRPS1, TRPT1, TRUB1, TRUB2, TSC22D1, TSC22D2, TSC22D3, TSC22D4, TSEN2, TSGA10, TSKU, TSKU-AS1, TSLIG1, TSLIG3B, TSLIG3C, TSN, TSNAX, TSNAX-DT, TSPAN12, TSPAN17, TSPAN4, TSPAN6, TSPYL1,
TSPYL2, TSR1, TSSK3, TSTD2, TTC1, TTC13, TTC14, TTC14-DT, TTC17, TTC19, TTC21A, TTC21B, TTC23, TTC27, TTC28-AS1, TTC3, TTC32, TTC38, TTC39B, TTC39C, TTC7A, TTC8, TTC9C, TTF2, TTI2,
TTK, TTLL12, TTLL5, TTLL7, TTLL9, TUBA1A, TUBA1C, TUBA3FP, TUBB4B, TUBD1, TUBE1, TUBG1, TUBGCP3, TUBGCP5, TUFT1, TULP3, TUSC1, TUSC2, TUT1, TUT4, TUT7, TWF1, TXLNA, TXLNG, TXN,
TXNDC11, TXNDC12, TXNDC17, TXNDC9, TXNIP, TXNL4B, TXNRD1, TXNRD2, TYK2, TYSND1, TYW1B, TYW3, UACA, UAP1, UBA1, UBA2, UBA52, UBA6, UBA6-DT, UBAC2, UBAC2-AS1, UBALD1, UBAP2, UBB, UBC,
UBE2A, UBE2B, UBE2D3, UBE2D4, UBE2E2-DT, UBE2G2, UBE2J1, UBE2J2, UBE2L3, UBE2L5, UBE2M, UBE2N, UBE2Q1, UBE2R2, UBE2V1, UBE2V2, UBE3A, UBE3B, UBE4B, UBIAD1, UBL7, UBL7-DT, UBN1, UBN2, UBP1,
UBQLN1-AS1, UBQLN2, UBR2, UBR4, UBR5, UBR7, UBTD1, UBTD2, UBTF, UBXN11, UBXN2A, UBXN7, UBXN7-AS1, UCHL3, UCHL5, UCK2, UCKL1, UFD1-AS1, UFL1, UGCG, UGDH, UGDH-AS1, UGGT1, UGGT2, UGT8,
UIMC1, ULBP1, ULK1, ULK3, UMAD1, UNC119B, UNC13B, UNC45A, UNC50, UNKL, UNKL-AS1, UPF1, UPF2, UPF3A, UPF3B, UQCC1, UQCC3, UQCC4, UQCC6, UQCR10, UQCRB, UQCRB-AS1, UQCRC1, UQCRQ, URAHP,
URGCP, URM1, UROD, USB1, USF1, USH1C, USH1G, USO1, USP1, USP15, USP18, USP20, USP21, USP22, USP24, USP25, USP28, USP3, USP32, USP34-DT, USP36, USP37, USP4, USP40, USP45,
USP48, USP49, USP5, USP53, USP54, USP6NL, USP6NL-AS1, USP8, USPL1, UTP11, UTP15, UTP25, UTP3, UTP4, UTRN, UTS2B, UXS1, UXT, VAMP1, VAMP3, VAMP8, VANGL1, VAPB, VARS1, VASP,
VAV2, VBP1, VCL, VCPIP1, VCPKMT, VDAC1, VEGFA, VEZF1, VIM, VIPAS39, VIRMA, VIRMA-DT, VLDLR, VLDLR-AS1, VMA21, VMA22, VMP1, VPS11, VPS13A, VPS13B, VPS25, VPS26A, VPS26B, VPS26C, VPS33A,
VPS35, VPS36, VPS37A, VPS37B, VPS37C, VPS41, VPS50, VPS51, VPS72, VPS8, VPS9D1, VRK2, VSIG10, VTA1, VTI1A, VTRNA1-1, VTRNA1-2, VWA7, VWDE, WAC, WAPL-DT, WARS1, WARS2, WARS2-AS1, WAS,
WASF2, WASHC2A, WASHC4, WBP2, WBP4, WDFY2, WDHD1, WDPCP, WDR1, WDR11, WDR11-DT, WDR12, WDR20, WDR25, WDR3, WDR33, WDR37, WDR43, WDR44, WDR45, WDR45B, WDR47, WDR5, WDR53, WDR59,
WDR62, WDR74, WDR75, WDR76, WDR82, WDR89, WDR91, WDSUB1, WEE1, WHR1, WHRN, WIPF2, WIPI2, WNK1, WNT10B, WNT2B, WRAP53, WRNIP1, WSB1, WTAP, WWC2, WWP1, WWP1-AS1, WWP2, WWTR1,
WWTR1-AS1, XAB2, XBP1, XIAP, XKR9, XNDC1N, XPA, XPC, XPNPEP1, XPO1, XPO5, XPOT, XRCC2, XRCC4, XRN1, XRRA1, XYLT2, YAE1, YAE1-DT, YAF2, YAP1, YAP1-DT, YARS2, YBEY, YBX1,
YBX3, YES1, YIPF2, YIPF3, YIPF6, YME1L1, YOD1, YPEL3, YRDC, YTHDC1, YTHDC2, YTHDF1, YTHDF2, YTHDF3, YWHAE, YWHAH, YWHAQ, YWHAZ, YY1AP1, Y_RNA, Z93930.2, Z94721.1, Z95114.4, Z98752.4, Z99572.1,
ZAR1L, ZBED11, ZBED4, ZBED5, ZBED5-AS1, ZBTB1, ZBTB11, ZBTB14, ZBTB18, ZBTB2, ZBTB21, ZBTB26, ZBTB3, ZBTB35, ZBTB37, ZBTB38, ZBTB4, ZBTB41, ZBTB44, ZBTB44-DT, ZBTB7C, ZBTB8A, ZBTB9, ZC2HC1C, ZC3H10,
ZC3H12A, ZC3H12C, ZC3H14, ZC3H15, ZC3H18, ZC3H3, ZC3H6, ZC3H8, ZC3HAV1L, ZCCHC17, ZCCHC4, ZCCHC7, ZCCHC8, ZCWPW1, ZCWPW2, ZDHHC1, ZDHHC17, ZDHHC18, ZDHHC1P1, ZDHHC5, ZDHHC6, ZDHHC9, ZEB1, ZEB2, ZEB2-AS1,
ZER1, ZFAND1, ZFAND2A, ZFAND2A-DT, ZFAND3, ZFAND4, ZFAND5, ZFC3H1, ZFHX2, ZFHX3, ZFP36L1, ZFP36L2, ZFP62, ZFP64, ZFP69, ZFP69B, ZFPM1, ZFYVE16, ZFYVE19, ZFYVE27, ZG16B, ZHX3, ZIC2, ZKSCAN2, ZKSCAN3,
ZKSCAN5, ZKSCAN8, ZMAT5, ZMIZ2, ZMPSTE24, ZMYM3, ZMYM4, ZMYM6, ZMYND11, ZMYND12, ZMYND19, ZNF10, ZNF101, ZNF106, ZNF121, ZNF136, ZNF142, ZNF143, ZNF143-AS1, ZNF146, ZNF148, ZNF16, ZNF160, ZNF18, ZNF181,
ZNF189, ZNF2, ZNF200, ZNF205, ZNF213-AS1, ZNF219, ZNF223, ZNF224, ZNF227, ZNF232-AS1, ZNF236, ZNF24, ZNF25, ZNF25-DT, ZNF250, ZNF254, ZNF260, ZNF264, ZNF266, ZNF267, ZNF271P, ZNF273, ZNF274, ZNF276, ZNF281,
ZNF282, ZNF286A, ZNF292, ZNF30, ZNF300, ZNF304, ZNF318, ZNF319, ZNF32, ZNF320, ZNF337-AS1, ZNF343, ZNF346, ZNF35, ZNF362, ZNF37BP, ZNF383, ZNF384, ZNF385A, ZNF391, ZNF394, ZNF395, ZNF398, ZNF407, ZNF407-AS1,
ZNF408, ZNF41, ZNF414, ZNF425, ZNF428, ZNF430, ZNF436-AS1, ZNF438, ZNF44, ZNF440, ZNF443, ZNF444, ZNF449, ZNF45, ZNF451, ZNF460, ZNF48, ZNF484, ZNF487, ZNF488, ZNF497, ZNF500, ZNF507, ZNF512, ZNF514,
ZNF521, ZNF524, ZNF543, ZNF544, ZNF546, ZNF547, ZNF548, ZNF552, ZNF564, ZNF565, ZNF566, ZNF566-AS1, ZNF56P, ZNF574, ZNF576, ZNF579, ZNF580, ZNF581, ZNF584, ZNF587B, ZNF592, ZNF598, ZNF616, ZNF619, ZNF621,
ZNF622, ZNF627, ZNF629, ZNF638, ZNF639, ZNF644, ZNF646, ZNF652-AS1, ZNF668, ZNF670, ZNF670-ZNF695, ZNF684, ZNF687, ZNF687-AS1, ZNF688, ZNF689, ZNF691, ZNF691-DT, ZNF692, ZNF692-DT, ZNF7, ZNF704, ZNF710, ZNF721, ZNF74,
ZNF740, ZNF75D, ZNF76, ZNF761, ZNF764, ZNF765, ZNF768, ZNF770, ZNF775, ZNF777, ZNF780B, ZNF782, ZNF785, ZNF786, ZNF789, ZNF79, ZNF800, ZNF805, ZNF81, ZNF816, ZNF816-ZNF321P, ZNF821, ZNF823, ZNF830, ZNF833P,
ZNF852, ZNF860, ZNF865, ZNF875, ZNF891, ZNG1E, ZNHIT6, ZNRD2, ZNRF3, ZP3, ZPR1, ZRANB2, ZRANB2-DT, ZSCAN20, ZSCAN21, ZSCAN30, ZSCAN31, ZSCAN9, ZSWIM3, ZWILCH, ZWINT, ZYG11A, ZYX, ZZEF1, ZZZ3
